Organism: Mus musculus
Source: Alliance of Genome Resources curated wild-type expression
Aspect: anatomical structure

Genes expressed here (3):
- Hlx (H2.0-like homeobox): (TS22, RNA in situ) PMID:8901056; (TS20, RNA in situ) PMID:8901056; 2 more
- Tgfb2 (transforming growth factor, beta 2): (TS12, RNA in situ) PMID:7687212
- Arg1 (arginase, liver): (TS27, RNA in situ) PMID:12049781

Structure: pericardial cavity
Identifier: EMAPA:16132
Parent terms: part of pericardial component; part of thoracic cavity
